Disease: infantile liver failure syndrome
Species: Caenorhabditis elegans
Database: Alliance of Genome Resources disease annotations
Description: A syndrome that is characterized by acute liver failure, that occurs in the first year of life, which manifests with failure to thrive, hypotonia, moderate global developmental delay, seizures, abnormal liver function tests, microcytic anemia and elevated serum lactate.
Identifier: DOID:0080716
Parent terms: is a syndrome; is a Acute Liver Failure
Child terms with annotated genes: infantile liver failure syndrome 1 (1)
Evidence codes: IEA electronic annotation

Associated genes (2):
- mttu-1 (putative mitochondrial tRNA-specific 2-thiouridylase 1): implicated via orthology, IEA based on TRMU (Hsa)
- smgl-1 (Neuroblastoma-amplified sequence): implicated via orthology, IEA based on NBAS (Hsa)

Further genes annotated to more specific terms (1):
lars-1
